GO term: negative regulation of cell migration
Species: Macaca mulatta
Database: Gene Ontology annotations
Description: Any process that stops, prevents, or reduces the frequency, rate or extent of cell migration.
Identifier: GO:0030336
Synonyms: down regulation of cell migration; down-regulation of cell migration; downregulation of cell migration
Parent terms: is a regulation of cell migration; is a negative regulation of cell motility
Regulates: negatively regulates cell migration
Child terms with annotated genes: negative regulation of leukocyte migration (29); negative regulation of endothelial cell migration (40); negative regulation of epithelial cell migration (11); negative regulation of fibroblast migration (2); negative regulation of smooth muscle cell migration (12); negative regulation of trophoblast cell migration (6); negative regulation of wound healing, spreading of epidermal cells (3); negative regulation of glial cell migration (2); negative regulation of cell chemotaxis to fibroblast growth factor (1); negative regulation of metanephric mesenchymal cell migration (1); negative regulation of neuron migration (2)
Aspect: biological process
Evidence codes: IBA biological aspect of ancestor; IEA electronic annotation; ISS sequence or structural similarity

Genes annotated directly (7):
- STK24 (serine/threonine kinase 24): involved in, IEA; IBA
- DPEP1 (dipeptidase 1): involved in, IEA; ISS
- DPYSL3 (dihydropyrimidinase like 3): involved in, ISS
- SULF1 (sulfatase 1): involved in, ISS; IEA
- THY1 (Thy-1 cell surface antigen): involved in, ISS
- MAGI2 (membrane associated guanylate kinase, WW and PDZ domain containing 2): involved in, ISS
- ADIPOQ (adiponectin, C1Q and collagen domain containing): involved in, IEA; ISS

Genes annotated directly: involved in, IEA (73):
PODN, DLC1, ADARB1, TGFBR3, DLG5, ITGB1BP1, CDH11, TMIGD3, ZMYND8, MIIP, JAG1, SFRP1, DNAI3, BMP10, ACVRL1, ROBO1, IGFBP5, EMILIN2, MIA3, NKX2-1, DACH1, DUSP22, PTPRM, FOXO3, PTPRT,
KLF4, CDH1, SERPINE1, EPHA1, SFRP2, EPHA4, SLURP1, MAPK15, MITF, LDLRAD4, PTPRU, SLIT2, BST2, CDC45, CYP1B1, SERPINB1, PTPRK, PTPRJ, NGFR, TP53INP1, WNT4, ADAM15, RECK, CLDN19, DAG1,
CLDN3, ENG, CERS5, TCAF1, KANK1, CX3CL1, CLIC4, ARID2, PIP5KL1, CD74, NAV3, TBX5, CHRD, FUZ, GTPBP4, NOG, RNF20, MMRN2, SCAI, KRT16, CITED2, GSK3B, DSG3

Genes annotated directly: involved in, IBA (9):
- ARHGAP4 (Rho GTPase activating protein 4)
- RAP2A (RAP2A, member of RAS oncogene family)
- RAP2B (RAP2B, member of RAS oncogene family)
- RAP2C (RAP2C, member of RAS oncogene family)
- SINHCAF (SIN3-HDAC complex associated factor)
- SRGAP1 (SLIT-ROBO Rho GTPase activating protein 1)
- SRGAP2 (SLIT-ROBO Rho GTPase activating protein 2)
- SRGAP3 (SLIT-ROBO Rho GTPase activating protein 3)
- STK26 (serine/threonine kinase 26)

Further genes annotated to more specific terms (92):
DPP4, ANGPT4, SP100, TBXA2R, LRCH1, AIF1, IL27RA, MECP2, PTPRG, WASL, BCR, PTPN23, BMPR1A, ADGRB1, JUP, IL4, OMA1, ACVR1C, EMILIN1, DUSP10, SPRED1, CXCL13, CD69, RGCC, ADTRP,
CLASP2, HDAC5, CCL28, NEXMIF, CALR, PDCD10, IGFBP3, CD300A, TNF, CCL21, DLL4, CORO1C, MYOCD, MEF2C, SYNJ2BP, F6W2A6, HOXA7, PLCB1, DUSP1, THBS1, NOTCH1, APOH, TGFB1, PADI2, MCC,
PATZ1, GDF2, CARD10, TIMP1, TNFAIP6, NODAL, C5AR2, MEOX2, HMGB1, KRIT1, STAP1, ATP2B4, TRIB1, IL33, VASH1, GJA1, ADGRG1, AKT1, CCN3, CORO1B, C5, PTPRR, GCSAM, PTGER4, MACIR,
EVL, KLRK1, DAB2IP, HRG, HYAL2, PRKG1, GADD45A, ATP1B2, DNAJA4, CLASP1, APOD, ARHGDIB, APOE, PHLDB2, GDF15, ADIPOR1, ANGPT2
